Organism: Bos taurus
Source: Gene Ontology annotations
Aspect: biological process
Evidence codes: IEA electronic annotation

Genes annotated directly (1):
- MESP1 (mesoderm posterior bHLH transcription factor 1): involved in, IEA

GO term: cardiac atrium formation
The developmental process pertaining to the initial formation of a cardiac atrium from unspecified parts. A cardiac atrium receives blood from a vein and pumps it to a cardiac ventricle.
Identifier: GO:0003210
Parent terms: is a cardiac chamber formation; part of cardiac atrium morphogenesis
